Transcription factor: L3MBTL1 (L3MBTL histone methyl-lysine binding protein 1)
Species: Homo sapiens
Database: ChEA3 tissue library, adipose
Content: genes co-expressed with the factor in samples of this tissue

Co-expressed genes (300):
WHAMMP3, ZNF385C, ZNF765, NCBP3, ZC3H6, GTF2IP13, NBPF9, EPB41L4A, PIGL, HSD17B2, SCAND2P, ZNF675, ATF7, CTD-2311M21.2, TAF1, RP5-1063M23.3, TTC34, NPIPB4, ZNF519, BMS1P1, SACK1F, CROCCP3, WTIP, ANKRD20A19P, CSPG4P12,
GTF2IP12, CFLAR, GOLGA8R, ZNF273, CATSPER2, KCNC4, EFHC1, CHMP1B2P, OPRD1, GALR1, BX004987.1, DIP2C-AS1, RP11-124L9.2, ZNF814, FAM135B, RBM28, AP000347.2, DNM1P51, ZNF19, RP11-308D16.2, ZSCAN30, YLPM1, MUC20, RP11-10O17.1, CCDC30,
ZNF891, POLR1HASP, MDM4, SEPTIN7P2, BAZ2B, MPV17L, CYB5R5, SLC13A4, CAPS2, DPY19L2P2, LRRC37A3, NUP214, ZNF611, ZNF875, DRC8, TEX9, KAT6B, GTF2IP20, IGFL4, MAPKAPK5, FAM47E, STARD9, GABPB2, KIAA2012, ZNF785,
CARINH, CECR7, ZNF493, ZNF670-ZNF695, TAF8, FGF13, GADL1, KMT2A, RP11-849H4.2, ERVW-1, ANKRD20A3P, MRPS17P1, AKR1B15, PHACTR4, KCNV1, MAGI2, CCDC125, SLFN12L, C2orf92, NHSL2, NPAP1, UNC80, SPEF2, DNHD1, AC156455.2,
B4GALNT2, ZNF667, ABO, RP11-1023L17.1, ZNF471, PLEKHM3, THSD7A, LRIG2, ZNF347, CTD-2554C21.2, WASH5P, RP11-274B21.2, INO80C, ERVFRD-1, GOLGA2P11, FOXN3, ZNF470, ZNF529, ZNF7, MDC1, SSTR2, PPP2R2B, INTU, SHISA9, SPEN,
MTRFR, ZNF208, C12orf60, ZNF280D, DNAL1, TRPV1, SRGAP3, TPTE2P2, KCNB1, BEAN1, ZNF431, PTPN3, OPRM1, C4BPB, HECTD4, SHISAL2A, MYORG, CFAP251, PRDM2, RRN3P3, MYLK3, ABCC9, EP300, ARHGEF9, ZNF791,
DYNAP, ZNF141, ADCY2, RDH16, TMEM63A, SMAD2, CYP4A11, KIF6, OLA1P3, EPC1, FRRS1L, NOL4L, ZNF571, BCAS3, HTRA4, LRRC74B, RP11-551L14.4, NBPF1, UBN2, CTCFL, ODF2L, EP400P1, FBXL20, ACSM2A, ATXN3,
HELB, SPDYE5, AGO3, DMD, GANC, BP-2189O9.2, EMP2, SOX5, CH17-472G23.4, SZT2, SLC35E3, REL, RPS6KA5, SPDYE16, NOPCHAP1, SLC44A3-AS1, RP13-726E6.2, TNR, LINC00680, SCG3, SBF2, KYNU, KANSL1, RP11-586D19.1, DET1,
CHST12, SLC27A5, POTEC, GLB1L3, ANKRD36BP2, ZNF549, C12orf76, NFAT5, SVOP, CCDC148, ACOT11, ZNF264, ANKRD36B, NUMA1, ZNF154, KMT2E, INO80D, FAM186A, RSKR, KALRN, ZNF587, LRP2BP, GABRG3, CYB5R4, FER1L5,
PGM5P2, HTN1, UBAP1L, LASP1NB, DFFB, UHRF2P1, GOLGA8IP, IQANK1, AL023806.1, RP11-384K6.6, RPAP2, CCDC122, PXYLP1, CATSPERG, SEMA6A, LRRC37B, RILPL2, TRIM56, PER2, PPP1R12B, SPDYE1, NSD3, AC008072.1, ZNF554, ZNF665,
AC005154.7, WDPCP, HYKK, ZNF793, PRDM7, NFX1, CYP3A5, DLEU1, KLRD1, ERICH3, NUDT3, IYD, ALOX12P2, ANKLE1, FRK, FAM228B, INPP5B, DIAPH2, HYPK, TRIM73, RPAIN, WNK1, STARD13, SKINT1L, AK9,
ZNF429, ATP10B, PEAK1, ZNF562, SRARP, AC007040.11, KDM3B, RP11-646I6.3, CFAP92, CCDC85C, CFAP69, LRRC37A2, MYO18A, TPH2, ABI2, GPATCH8, TJP1, NBPF14, DMAC2L, UTRN, ADGRF1, GOLGB1, C2CD3, NRDE2, CAPS
